Organism: Homo sapiens
Source: PathWhiz, Enrichment Map gene sets

Genes (69):
- ABCC8 (ATP binding cassette subfamily C member 8)
- ABCC9 (ATP binding cassette subfamily C member 9)
- ADRB1 (adrenoceptor beta 1)
- ALG10B (ALG10 alpha-1,2-glucosyltransferase B)
- ATP1A1 (ATPase Na+/K+ transporting subunit alpha 1)
- ATP1A2 (ATPase Na+/K+ transporting subunit alpha 2)
- ATP1A3 (ATPase Na+/K+ transporting subunit alpha 3)
- ATP1A4 (ATPase Na+/K+ transporting subunit alpha 4)
- ATP1B1 (ATPase Na+/K+ transporting subunit beta 1)
- ATP1B2 (ATPase Na+/K+ transporting subunit beta 2)
- ATP1B3 (ATPase Na+/K+ transporting subunit beta 3)
- ATP1B4 (ATPase Na+/K+ transporting family member beta 4)
- ATP2A2 (ATPase sarcoplasmic/endoplasmic reticulum Ca2+ transporting 2)
- CACNA1C (calcium voltage-gated channel subunit alpha1 C)
- CACNA1G (calcium voltage-gated channel subunit alpha1 G)
- CACNA1H (calcium voltage-gated channel subunit alpha1 H)
- CACNA2D2 (calcium voltage-gated channel auxiliary subunit alpha2delta 2)
- CACNB1 (calcium voltage-gated channel auxiliary subunit beta 1)
- CHRM2 (cholinergic receptor muscarinic 2)
- COMT (catechol-O-methyltransferase)
- CYP1A2 (cytochrome P450 family 1 subfamily A member 2)
- CYP2C19 (cytochrome P450 family 2 subfamily C member 19)
- CYP2C9 (cytochrome P450 family 2 subfamily C member 9)
- CYP2E1 (cytochrome P450 family 2 subfamily E member 1)
- CYP3A4 (cytochrome P450 family 3 subfamily A member 4)
- DLG1 (discs large MAGUK scaffold protein 1)
- DNAJB11 (DnaJ heat shock protein family (Hsp40) member B11)
- EPHX1 (epoxide hydrolase 1)
- ERP29 (endoplasmic reticulum protein 29)
- FXYD2 (FXYD domain containing ion transport regulator 2)
- HCN4 (hyperpolarization activated cyclic nucleotide gated potassium channel 4)
- HSP90B1 (heat shock protein 90 beta family member 1)
- HSPA5 (heat shock protein family A (Hsp70) member 5)
- HYOU1 (hypoxia up-regulated 1)
- KCNA5 (potassium voltage-gated channel subfamily A member 5)
- KCND3 (potassium voltage-gated channel subfamily D member 3)
- KCNE1 (potassium voltage-gated channel subfamily E regulatory subunit 1)
- KCNE2 (potassium voltage-gated channel subfamily E regulatory subunit 2)
- KCNH2 (potassium voltage-gated channel subfamily H member 2)
- KCNIP2 (potassium voltage-gated channel interacting protein 2)
- KCNJ11 (potassium inwardly rectifying channel subfamily J member 11)
- KCNJ2 (potassium inwardly rectifying channel subfamily J member 2)
- KCNJ3 (potassium inwardly rectifying channel subfamily J member 3)
- KCNJ4 (potassium inwardly rectifying channel subfamily J member 4)
- KCNJ5 (potassium inwardly rectifying channel subfamily J member 5)
- KCNJ8 (potassium inwardly rectifying channel subfamily J member 8)
- KCNK1 (potassium two pore domain channel subfamily K member 1)
- KCNQ1 (potassium voltage-gated channel subfamily Q member 1)
- NQO1 (NAD(P)H quinone dehydrogenase 1)
- PDIA2 (protein disulfide isomerase family A member 2)
- PDIA4 (protein disulfide isomerase family A member 4)
- PDIA6 (protein disulfide isomerase family A member 6)
- PLN (phospholamban)
- PPIB (peptidylprolyl isomerase B)
- PRKACA (protein kinase cAMP-activated catalytic subunit alpha)
- PRKAR1A (protein kinase cAMP-dependent type I regulatory subunit alpha)
- RYR2 (ryanodine receptor 2)
- SCN5A (sodium voltage-gated channel alpha subunit 5)
- SDF2L1 (stromal cell derived factor 2 like 1)
- SLC8A1 (solute carrier family 8 member A1)
- SNTA1 (syntrophin alpha 1)
- SNTB1 (syntrophin beta 1)
- SNTB2 (syntrophin beta 2)
- TPM1 (tropomyosin 1)
- TPM2 (tropomyosin 2)
- UGT1A1 (UDP glucuronosyltransferase family 1 member A1)
- UGT1A4 (UDP glucuronosyltransferase family 1 member A4)
- UGT1A6 (UDP glucuronosyltransferase family 1 member A6)
- UGT1A9 (UDP glucuronosyltransferase family 1 member A9)

Pathway: Phenytoin (Antiarrhythmic) Action Pathway
Identifier: PW000380
